Organism: Homo sapiens
Source: Harmonizome dataset HMDB Metabolites of Enzymes
Set type: metabolite
Association: protein-metabolite associations by manual literature curation
Measurement: association by literature curation

Genes (34):
- CPT1A (carnitine palmitoyltransferase 1A)
- LIPF (lipase F, gastric type)
- APOC3 (apolipoprotein C3)
- CD36 (CD36 molecule (CD36 blood group))
- PLB1 (phospholipase B1)
- CEL (carboxyl ester lipase)
- DGAT2 (diacylglycerol O-acyltransferase 2)
- SLC27A1 (solute carrier family 27 member 1)
- MOGAT3 (monoacylglycerol O-acyltransferase 3)
- MTTP (microsomal triglyceride transfer protein)
- PNLIPRP2 (pancreatic lipase related protein 2 (gene/pseudogene))
- APOB (apolipoprotein B)
- P4HB (prolyl 4-hydroxylase subunit beta)
- APOE (apolipoprotein E)
- DGAT1 (diacylglycerol O-acyltransferase 1)
- CPT1B (carnitine palmitoyltransferase 1B)
- APOA1 (apolipoprotein A1)
- LIPA (lipase A, lysosomal acid type)
- LIPG (lipase G, endothelial type)
- PNPLA4 (patatin like domain 4, phospholipase and triacylglycerol lipase)
- LIPE (lipase E, hormone sensitive type)
- APOA4 (apolipoprotein A4)
- PNPLA3 (patatin like domain 3, 1-acylglycerol-3-phosphate O-acyltransferase)
- CETP (cholesteryl ester transfer protein)
- LPL (lipoprotein lipase)
- MGLL (monoglyceride lipase)
- PNLIPRP1 (pancreatic lipase related protein 1)
- LIPC (lipase C, hepatic type)
- PNLIP (pancreatic lipase)
- MOGAT2 (monoacylglycerol O-acyltransferase 2)
- CPT2 (carnitine palmitoyltransferase 2)
- CES1 (carboxylesterase 1)
- MOGAT1 (monoacylglycerol O-acyltransferase 1)
- APOA5 (apolipoprotein A5)

Gene list: TG(24:1(15Z)/18:3(6Z,9Z,12Z)/18:4(6Z,9Z,12Z,15Z))
Link: http://www.hmdb.ca/metabolites/HMDB52183
